GO term: D-lactate dehydrogenase (NAD+) activity
Species: Sus scrofa
Database: Gene Ontology annotations
Description: Catalysis of the reaction: (R)-lactate + NAD+ = H+ + NADH + pyruvate.
Identifier: GO:0008720
Parent terms: is a D-lactate dehydrogenase activity; is a (2R)-2-hydroxyacid dehydrogenase (NAD+) activity
Aspect: molecular function
Evidence codes: IBA biological aspect of ancestor

Genes annotated directly (1):
- LDHD (lactate dehydrogenase D): enables, IBA
